Organism: Mus musculus
Source: Enrichr library MGI Mammalian Phenotype Level 4 2024
Set type: genes associated with a phenotype
Resource: http://www.informatics.jax.org/

Genes (23):
Ano6, Col1a1, Csmd1, Derl2, Dsg3, Duoxa2, Enpp1, Evc, Fgf20, Fgfr3, Ift80, Ltbp3, Nabp2, Pgap4, Pthlh, Ryr1, Sik3, Sox5, Tgfb2, Tm9sf4, Trps1, Vps33b, Wiz

Gene list: Abnormal Thoracic Cage Shape MP:0010099
